formylglycine-generating oxidase activity
Xenopus laevis, Gene Ontology annotations

Catalysis of the reaction: A [sulfatase]-L-cysteine + O2 + 2 a thiol = a [sulfatase]-3-oxo-L-alanine + hydrogen sulfide + a disulfide + H2O.

Identifier: GO:0120147
Parent terms: is a oxidoreductase activity, acting on a sulfur group of donors, oxygen as acceptor
Aspect: molecular function
Evidence codes: IEA electronic annotation

Genes annotated directly (1):
- sumf1.L (sulfatase modifying factor 1 L homeolog): enables, IEA
